Organism: Mus musculus
Source: Gene Ontology annotations
Aspect: biological process
Evidence codes: IEA electronic annotation; IMP mutant phenotype; ISO sequence orthology

Genes annotated directly (8):
- Cdh3 (cadherin 3): involved in, IEA; ISO
- Ercc2 (excision repair cross-complementing rodent repair deficiency, complementation group 2): acts upstream of or within, IMP (results in maturation of hair shaft) PMID:9651581
- Myo5a (myosin VA): acts upstream of or within, IMP PMID:25340873
- Nf1 (neurofibromin 1): acts upstream of or within, IMP PMID:25340873
- Nom1 (nucleolar protein with MIF4G domain 1): acts upstream of or within, IMP PMID:25340873
- Nsun2 (NOL1/NOP2/Sun domain family member 2): acts upstream of or within, IMP PMID:25340873 | involved in, IMP PMID:22144916
- Rbpj (recombination signal binding protein for immunoglobulin kappa J region): acts upstream of or within, IMP (results in maturation of hair inner root sheath) PMID:17079689; IMP (results in maturation of hair shaft) PMID:17079689
- Trpc4ap (transient receptor potential cation channel, subfamily C, member 4 associated protein): acts upstream of or within, IMP PMID:25340873

GO term: hair follicle maturation
A developmental process, independent of morphogenetic (shape) change, that is required for a hair follicle to attain its fully functional state.
Identifier: GO:0048820
Parent terms: is a hair cycle process; is a anatomical structure maturation; part of hair follicle development
